maturation of 5.8S rRNA (GO:0000460)
Homo sapiens, miEAA, GO Annotations indirect mature

microRNAs (244):
hsa-let-7b-5p, hsa-miR-101-5p, hsa-miR-106b-5p, hsa-miR-10a-3p, hsa-miR-1236-3p, hsa-miR-124-3p, hsa-miR-125a-5p, hsa-miR-125b-5p, hsa-miR-1273h-3p, hsa-miR-1273h-5p, hsa-miR-1279, hsa-miR-1281, hsa-miR-1295a, hsa-miR-1297, hsa-miR-1304-3p, hsa-miR-1307-3p, hsa-miR-135a-5p, hsa-miR-135b-5p, hsa-miR-149-3p, hsa-miR-150-5p, hsa-miR-155-5p, hsa-miR-16-5p, hsa-miR-17-5p, hsa-miR-186-3p, hsa-miR-1915-3p,
hsa-miR-192-5p, hsa-miR-193b-3p, hsa-miR-1972, hsa-miR-208a-5p, hsa-miR-208b-5p, hsa-miR-20a-5p, hsa-miR-20b-5p, hsa-miR-212-5p, hsa-miR-214-5p, hsa-miR-215-5p, hsa-miR-216b-5p, hsa-miR-218-5p, hsa-miR-221-5p, hsa-miR-222-3p, hsa-miR-2355-5p, hsa-miR-24-3p, hsa-miR-2681-5p, hsa-miR-26a-5p, hsa-miR-26b-5p, hsa-miR-296-3p, hsa-miR-297, hsa-miR-302a-3p, hsa-miR-302a-5p, hsa-miR-302b-3p, hsa-miR-302c-3p,
hsa-miR-302d-3p, hsa-miR-302e, hsa-miR-30a-5p, hsa-miR-30b-3p, hsa-miR-31-5p, hsa-miR-3124-3p, hsa-miR-3127-3p, hsa-miR-3140-3p, hsa-miR-3149, hsa-miR-3159, hsa-miR-3160-5p, hsa-miR-3166, hsa-miR-3178, hsa-miR-3180-5p, hsa-miR-3189-3p, hsa-miR-3190-5p, hsa-miR-3192-5p, hsa-miR-320a-3p, hsa-miR-320b, hsa-miR-320c, hsa-miR-320d, hsa-miR-33b-3p, hsa-miR-345-3p, hsa-miR-3616-5p, hsa-miR-365a-3p,
hsa-miR-365b-3p, hsa-miR-3662, hsa-miR-3667-3p, hsa-miR-3672, hsa-miR-3678-3p, hsa-miR-3680-5p, hsa-miR-3689a-3p, hsa-miR-3689b-3p, hsa-miR-3689c, hsa-miR-3714, hsa-miR-371a-3p, hsa-miR-371b-3p, hsa-miR-372-3p, hsa-miR-373-3p, hsa-miR-383-3p, hsa-miR-3926, hsa-miR-412-3p, hsa-miR-4252, hsa-miR-4258, hsa-miR-4271, hsa-miR-4284, hsa-miR-4287, hsa-miR-4290, hsa-miR-4317, hsa-miR-4319,
hsa-miR-433-3p, hsa-miR-4421, hsa-miR-4429, hsa-miR-4433a-3p, hsa-miR-4465, hsa-miR-4469, hsa-miR-4480, hsa-miR-4485-5p, hsa-miR-4493, hsa-miR-450a-5p, hsa-miR-4537, hsa-miR-455-3p, hsa-miR-4638-5p, hsa-miR-4650-5p, hsa-miR-4659a-3p, hsa-miR-4659b-3p, hsa-miR-4684-5p, hsa-miR-4685-3p, hsa-miR-4687-3p, hsa-miR-4706, hsa-miR-4717-5p, hsa-miR-4725-3p, hsa-miR-4728-5p, hsa-miR-4732-3p, hsa-miR-4749-5p,
hsa-miR-4755-3p, hsa-miR-4768-3p, hsa-miR-4771, hsa-miR-4772-3p, hsa-miR-4772-5p, hsa-miR-4777-3p, hsa-miR-4778-3p, hsa-miR-4786-5p, hsa-miR-4793-3p, hsa-miR-4793-5p, hsa-miR-4799-5p, hsa-miR-483-3p, hsa-miR-484, hsa-miR-485-5p, hsa-miR-488-3p, hsa-miR-488-5p, hsa-miR-490-3p, hsa-miR-495-5p, hsa-miR-501-5p, hsa-miR-505-3p, hsa-miR-508-5p, hsa-miR-5088-3p, hsa-miR-510-3p, hsa-miR-515-3p, hsa-miR-5186,
hsa-miR-5193, hsa-miR-519d-3p, hsa-miR-519d-5p, hsa-miR-519e-3p, hsa-miR-520a-3p, hsa-miR-520a-5p, hsa-miR-520b-3p, hsa-miR-520c-3p, hsa-miR-520d-3p, hsa-miR-520e-3p, hsa-miR-520g-3p, hsa-miR-520h, hsa-miR-525-5p, hsa-miR-548aa, hsa-miR-548an, hsa-miR-548ap-3p, hsa-miR-548s, hsa-miR-548t-3p, hsa-miR-5579-3p, hsa-miR-567, hsa-miR-5681a, hsa-miR-5693, hsa-miR-5697, hsa-miR-5699-3p, hsa-miR-5700,
hsa-miR-573, hsa-miR-605-3p, hsa-miR-6070, hsa-miR-6126, hsa-miR-625-5p, hsa-miR-643, hsa-miR-6499-5p, hsa-miR-6500-3p, hsa-miR-6502-3p, hsa-miR-6504-3p, hsa-miR-6507-5p, hsa-miR-6512-3p, hsa-miR-6514-3p, hsa-miR-6515-3p, hsa-miR-670-5p, hsa-miR-6720-5p, hsa-miR-6730-5p, hsa-miR-6740-5p, hsa-miR-6741-3p, hsa-miR-6747-3p, hsa-miR-6749-3p, hsa-miR-675-3p, hsa-miR-6752-3p, hsa-miR-6754-3p, hsa-miR-6756-3p,
hsa-miR-6764-5p, hsa-miR-6771-3p, hsa-miR-6778-3p, hsa-miR-6779-5p, hsa-miR-6780a-5p, hsa-miR-6780b-5p, hsa-miR-6785-5p, hsa-miR-6791-3p, hsa-miR-6794-3p, hsa-miR-6795-5p, hsa-miR-6799-5p, hsa-miR-6811-3p, hsa-miR-6825-5p, hsa-miR-6829-3p, hsa-miR-6837-3p, hsa-miR-6849-3p, hsa-miR-6864-3p, hsa-miR-6867-3p, hsa-miR-6868-3p, hsa-miR-6875-3p, hsa-miR-6883-5p, hsa-miR-6884-5p, hsa-miR-6886-3p, hsa-miR-6887-5p, hsa-miR-6888-5p,
hsa-miR-6890-3p, hsa-miR-7106-5p, hsa-miR-7108-3p, hsa-miR-7113-3p, hsa-miR-7151-3p, hsa-miR-7154-5p, hsa-miR-744-5p, hsa-miR-766-3p, hsa-miR-769-5p, hsa-miR-7703, hsa-miR-7851-3p, hsa-miR-7974, hsa-miR-8073, hsa-miR-889-5p, hsa-miR-9-3p, hsa-miR-92a-3p, hsa-miR-93-5p, hsa-miR-938, hsa-miR-942-5p
